Organism: Homo sapiens
Source: Enrichr library Rummagene signatures
Set type: gene sets mined from supplementary tables of open-access papers
Resource: https://rummagene.com/

Labelled down (460):
SLAMF8, GNB4, CITED2, FAM107B, C1S, ISG20, FLI1, GZMH, CYTIP, TLR8, HPSE, NKG7, MPEG1, MSN, CD1D, SFMBT2, LGALS1, MCUB, MS4A6A, APBB1IP, SCG2, VCAM1, CCL3L3, CDKN2A, FCGR3B,
TRIM69, KLRB1, MT1X, UBE2L6, SERPINB9, CD52, GBP2, HCAR3, HLA-DQA1, PDE4B, ARL4C, VNN1, ANGPTL2, NCKAP1L, CD3D, CCL2, BIRC3, CCL8, CHL1, CSF2RB, CXCL1, LAIR2, NR3C1, ARHGDIB, LSP1,
IGSF6, ARHGAP9, ST3GAL6, ARHGAP29, GBP1, IL6, RFTN1, FCGR2A, CCR1, MS4A7, FGD6, ADH1B, SLC7A7, TLR1, MMP1, SLFN5, CCL18, SECTM1, APOL1, NCOR2, JCHAIN, SERPINA1, IFI44, IL15, TENT5A,
RASSF2, CD86, SLC31A2, FCGR2C, PRDM1, TPBG, CCL4L2, PARP9, TNFAIP3, CD27, PLXNC1, CHGB, TFPI, TNFSF13B, BLVRA, TRAT1, TNFAIP2, SLC15A3, EPB41L3, IFIT2, SP100, CPA3, AKR1B1, OSM, CXCL10,
KCNK1, NR4A2, NFKBIA, INSM1, CYLD, TRIB2, DNASE1L3, WARS1, ICAM1, JAK2, CYBB, PLCL2, ARHGEF6, C1QA, PLAU, MAF, FCGR3A, B3GALT5, PLXDC2, RORA, FCGR2B, ACP5, HCST, TFPI2, SLC2A14,
FCER1G, CLEC4E, APOC1, GNG2, TRAF3IP3, TMEM140, RGS1, CTSV, TFEC, CHST11, ITGAM, CALHM6, OSR2, GZMK, LRRK2, TLR3, CD38, NCF2, PLA2G7, LCK, IRS1, FPR2, P2RX7, IL1B, ANTXR2,
CFD, KCTD9, RAB27A, SOAT1, DUSP1, ALOX5AP, ENO2, BASP1, APOL2, GZMA, LAPTM5, DMXL2, RNASE6, AKAP12, SLA, IL1RN, CRTAM, GBP5, C1R, C3, SIGLEC10, SIGLEC11, PTPN7, MS4A1, RASGRP1,
ADAMTS1, APOBEC3B, GPNMB, SERPINB2, CD36, MXD1, RSPO3, TYROBP, KCNS3, NLRC5, USP18, CCN1, SGPP1, UCHL1, SELL, CTSL, DOCK4, HCK, DSE, LYSMD2, VSIG4, ISG15, HLA-DQA2, ADGRE2, CXCL6,
P2RY14, LOX, SAMD9L, PLAUR, PLEK, APOL3, S100B, PNMA1, FOXD1, TM6SF1, S100A9, CCL19, FYB1, DEPP1, ZDHHC2, NAIP, GPX3, SYNE1, G0S2, RASSF5, IL10RA, ADH1A, SLFN11, WIPF1, GIMAP8,
CORO1A, ANXA5, CD69, GPR171, ARSJ, TLR2, FPR1, ITGB2, RSAD2, HCAR2, GIMAP4, FGR, ATP6V1B2, AQP9, LXN, THEMIS2, SLAMF7, CD74, LAT2, APOBEC3D, PLA2G2A, TPSB2, IFIT3, OSMR, CSF1R,
CD109, LCP1, RASGRP3, S100A8, CYSLTR1, EVL, CD163, CSGALNACT2, DOK3, PIK3CG, RHOH, CP, GPX8, C5AR1, PRKCB, APOBEC3G, MMP3, RIGI, SFRP1, MNDA, USP41P, ADAMDEC1, STEAP4, GGTA1, CCL3,
LEPROTL1, VSIR, NRP1, ITK, CCR7, RNF19B, CCR5, CD14, MICB, C1QB, CD2, RAC2, IDO1, CD84, OGFRL1, KMO, SLC2A3, MRC1, KLRD1, MMP2, PFKFB3, CD274, ADGRE5, SERPINF1, SASH3,
AIM2, DOCK2, PIK3AP1, GREM1, LAIR1, HLA-DQB2, IL1R1, ADH1C, C3AR1, ACKR4, CFH, ETS1, EVI2A, GLIPR1, LY96, BCL6, HAVCR2, MICA, SAMSN1, DUSP4, IL18, PYHIN1, BCL2A1, APOL4, GCNT3,
TGFB1, PTPRC, ADAMTS2, CCDC88A, OAS2, GPR34, PDPN, TYMP, APOBEC3H, DUSP5, COLEC12, EGR2, ITGA4, CCL4L1, TOX2, IRF1, HLA-DMA, PTGS2, RCSD1, LPXN, SRGN, HCLS1, PECAM1, CCL4, AXL,
C1QC, DAPK1, CCL5, CXCL2, PLK2, GFPT2, CXCL9, LST1, MS4A6E, ALOX5, FPR3, CTSK, SGK1, CLEC5A, HLA-DRA, CD53, CAVIN3, SELE, SLC43A3, MT2A, HLA-DQB1, ZEB2, GSN, DOCK8, CD300A,
CXCL13, CLEC7A, CXCL3, TREM1, MCTP1, CD300LF, GMFG, ANXA10, APOBEC3F, CD37, PDLIM7, GPC6, AIF1, FGL2, IRX2, CHST15, DPYD, SLFN13, NNMT, BEX4, SOCS3, GIMAP6, ASPHD2, SIGLEC16, PDE4D,
HLA-DMB, CD48, MAP3K8, NIBAN1, TPSAB1, MMP12, SERPING1, FBXL16, PROK2, ANXA1, ARHGAP25, FBLN5, PTAFR, GIMAP7, PTPN22, JAZF1, TMEM45A, ITM2A, CDKN2B, PRKAR2B, CCL3L1, GPR65, CXCR4, GPR183, GBP3,
FSCN1, TNFAIP6, PMP22, CD8A, HOXC6, MMRN1, PFKP, EMP3, PLAAT3, RGS2, CPVL, CRISPLD2, IL7R, DOCK10, OLR1, ELL2, TNFAIP8, P2RY13, SPART, TMEM273, FAS, MYO5A, ENPP2, CXCL5, CLEC4A,
RGS10, EVI2B, MAFF, TMEM255A, COL6A2, MZB1, NLRC3, RGS18, GZMB, ADM

Gene set: PMC8932555-pone.0264720.s003.xlsx-immune DEGs-down expr-LCP2
Study: PMC8932555
